# trimethyllysine dioxygenase activity

Organism: Xenopus laevis
Source: Gene Ontology annotations
Aspect: molecular function
Evidence codes: IEA electronic annotation

Catalysis of the reaction: 2-oxoglutarate + N(6),N(6),N(6)-trimethyl-L-lysine + O2 = 3-hydroxy-N(6),N(6),N(6)-trimethyl-L-lysine + CO2 + succinate.

Genes annotated directly (2):
- tmlhe.S (trimethyllysine hydroxylase, epsilon S homeolog): enables, IEA
- tmlhe.L (trimethyllysine hydroxylase, epsilon L homeolog): enables, IEA

Identifier: GO:0050353
Parent terms: is a 2-oxoglutarate-dependent dioxygenase activity
